Disease: epidermolytic hyperkeratosis 2B
Species: Homo sapiens
Database: Rat Genome Database disease ontology annotations
Description: An epidermolytic hyperkeratosis that is characterized by generalized erythema, erosions, scaling, and easily breaking blisters that become less frequent later in life, while hyperkeratosis increases that has material basis in homozygous mutation in the KRT10 gene on chromosome 17q21.
Identifier: DOID:0061208
Synonyms: EHK2B; epidermolytic hyperkeratosis 2B, autosomal recessive
Parent terms: is a autosomal recessive disease; is a epidermolytic hyperkeratosis 2
Evidence codes: IAGP association of genotype and phenotype

Genes annotated directly (1):
- KRT10 (keratin 10): IAGP from OMIM; IAGP from ClinVar PMID:25741868
